Set: Human astrovirus 1 Beijing/293/2007/CHN capsid protein
Species: Homo sapiens
Database: Enrichr library Virus-Host PPI P-HIPSTer 2020
Set type: human proteins that interact, or are predicted to interact, with a virus or viral protein
Resource: http://phipster.org/

Genes (11):
CDK2, SFN, SRC, TERF1, TERF2, YWHAB, YWHAE, YWHAG, YWHAH, YWHAQ, YWHAZ
